# prostaglandin-E synthase activity

Organism: Rattus norvegicus
Source: Gene Ontology annotations
Aspect: molecular function
Evidence codes: EXP inferred from experiment; IBA biological aspect of ancestor; IDA direct assay; IEA electronic annotation; ISO sequence orthology; ISS sequence or structural similarity

Catalysis of the reaction: prostaglandin H(2) = prostaglandin E(2).

Genes annotated directly (5):
- Ptges (prostaglandin E synthase): enables, EXP PMID:10869354; IDA PMID:11067848; IEA; IBA; 1 more
- Ptges3l (prostaglandin E synthase 3 like): enables, IEA
- Ptges3l1 (prostaglandin E synthase 3-like 1): enables, IEA
- Ptges3 (prostaglandin E synthase 3): enables, IDA PMID:10922363; IEA; ISS; IBA; 1 more
- Ptges2 (prostaglandin E synthase 2): enables, IEA; IBA; ISO

Identifier: GO:0050220
Parent terms: is a intramolecular oxidoreductase activity
